Disease: long QT syndrome 16
Species: Danio rerio
Database: Alliance of Genome Resources disease annotations
Description: A long QT syndrome characterized by perinatal onset of markedly prolonged corrected QT (QTc) interval, 2:1 atrioventricular (AV) block, and bradycardia or ventricular tachycardia (torsades de pointes) that has material basis in heterozygous mutation in the CALM3 gene on chromosome 19q13.32. Syncope, cardiac arrest, and sudden death are common.
Identifier: DOID:0070533
Synonyms: CALM3-RELATED CONDITION; LQT16
Parent terms: is a autosomal dominant disease; is a catecholaminergic polymorphic ventricular tachycardia; is a long QT syndrome
Evidence codes: IEA electronic annotation

Associated genes (2):
- calm3a (calmodulin 3a (phosphorylase kinase, delta)): implicated via orthology, IEA based on CALM3 (Hsa)
- calm3b (calmodulin 3b (phosphorylase kinase, delta)): implicated via orthology, IEA based on CALM3 (Hsa)
